Disease: Bardet-Biedl syndrome 3
Species: Homo sapiens
Database: GenCC gene-disease validity submissions
Identifier: MONDO:0010832

Genes (1):
- ARL6 (ARF like GTPase 6): strong (autosomal recessive, Ambry Genetics); strong (autosomal recessive, Genomics England PanelApp); strong (autosomal recessive, Labcorp Genetics (formerly Invitae)) PMID:250666 PMID:15258860; definitive (autosomal recessive, G2P) PMID:7711739 PMID:7987310; 1 more
